# negative regulation of DNA-binding transcription factor activity (GO:0043433)

Organism: Rattus norvegicus
Source: miEAA, GO Annotations mature

microRNAs (1):
rno-miR-1b
